microRNA set: NONHSAG048333
Species: Homo sapiens
Database: miEAA, NPInter precursor

microRNAs (6):
hsa-mir-206, hsa-mir-29c, hsa-mir-150, hsa-mir-148a, hsa-mir-216b, hsa-mir-421
